Organism: Candida parapsilosis CDC317
Source: Gene Ontology annotations
Aspect: biological process
Evidence codes: IEA electronic annotation

Genes annotated directly: acts upstream of or within, IEA (8):
ASC1 CPAR2_101380 CPAR2_102450 KOG1 RAS1 RIM15 SKN7 STE11

Further genes annotated to more specific terms (3):
BEM1, CDC24, CDC42

GO term: positive regulation of conjugation with cellular fusion
Any process that increases the rate or frequency of conjugation with cellular fusion.
Identifier: GO:0031139
Synonyms: up regulation of conjugation with cellular fusion; up-regulation of conjugation with cellular fusion; upregulation of conjugation with cellular fusion
Parent terms: is a regulation of conjugation with cellular fusion; is a positive regulation of reproductive process
Regulates: positively regulates conjugation with cellular fusion
Child terms with annotated genes: positive regulation of mating projection assembly (4)
